# D-lysine 5,6-aminomutase activity

Organism: Homo sapiens
Source: Gene Ontology annotations
Aspect: molecular function
Evidence codes: IBA biological aspect of ancestor; IDA direct assay

Catalysis of the reaction: D-lysine = (2R,5S)-2,5-diaminohexanoate and (3S)-3,6-diaminohexanoate = (3S,5S)-3,5-diaminohexanoate.

Genes annotated directly (1):
- TMEM86B (transmembrane protein 86B): enables, IDA PMID:21515882; IBA

Identifier: GO:0047826
Parent terms: is a intramolecular aminotransferase activity
